carboxypeptidase activity
Caenorhabditis elegans, Gene Ontology annotations

Catalysis of the hydrolysis of a single C-terminal amino acid residue from a polypeptide chain.

Identifier: GO:0004180
Parent terms: is a exopeptidase activity
Child terms with annotated genes: metallocarboxypeptidase activity (15); serine-type carboxypeptidase activity (9); cysteine-type carboxypeptidase activity (3)
Aspect: molecular function
Evidence codes: IBA biological aspect of ancestor; IMP mutant phenotype

Genes annotated directly (3):
- gcp-2.1 (Glutamate carboxypeptidase 2 homolog): enables, IBA
- egl-21 (Carboxypeptidase E): enables, IMP PMID:17564681
- gcp-2.2 (N-acetylated-alpha-linked acidic dipeptidase 2): enables, IBA

Further genes annotated to more specific terms (25):
Y16B4A.2, ctsa-4.2, suro-1, W01A8.6, F02D8.4, cpz-2, ctsa-1.2, ccpp-6, ctsa-4.1, Y55F3AM.9, Y18H1A.9, ZC434.9, ctsa-2, ctsa-1.1, ccpp-1, cpz-1, cpd-2, ctsa-3.2, ctsa-3.1, Y47G6A.19, Y59C2A.1, Y32F6A.5, T06A4.3, T06A4.1, cpd-1
